Organism: Macaca mulatta
Source: Gene Ontology annotations
Aspect: biological process
Evidence codes: IBA biological aspect of ancestor; IEA electronic annotation

Genes annotated directly (4):
- KCNH2 (potassium voltage-gated channel subfamily H member 2): involved in, IBA; IEA
- KCNH6 (potassium voltage-gated channel subfamily H member 6): involved in, IBA
- KCNJ2 (potassium inwardly rectifying channel subfamily J member 2): involved in, IEA
- KCNQ1 (potassium voltage-gated channel subfamily Q member 1): involved in, IEA

Further genes annotated to more specific terms (8):
MRPS6, KCNE3, DLG1, KCNE4, KCNJ5, KCNA5, KCNE5, KCNJ8

GO term: membrane repolarization during cardiac muscle cell action potential
The process in which ions are transported across a membrane such that the cardiac muscle cell plasma membrane potential changes in the direction from the positive membrane potential at the peak of the action potential towards the negative resting potential.
Identifier: GO:0086013
Parent terms: is a membrane repolarization during action potential; is a cardiac muscle cell membrane repolarization; part of cardiac muscle cell action potential
Child terms with annotated genes: membrane repolarization during bundle of His cell action potential (1); membrane repolarization during SA node cell action potential (1); membrane repolarization during atrial cardiac muscle cell action potential (3); membrane repolarization during ventricular cardiac muscle cell action potential (8)
